# Aortic Diseases

Organism: Homo sapiens
Source: Comparative Toxicogenomics Database

Marker or mechanism genes (6):
- CAT (catalase): PMID 25101153
- SOD2 (superoxide dismutase 2): PMID 25101153
- SOD1 (superoxide dismutase 1): PMID 25101153
- LAMC1 (laminin subunit gamma 1): PMID 25101153
- MMP9 (matrix metallopeptidase 9): PMID 15545515
- MMP2 (matrix metallopeptidase 2): PMID 15545515

Identifier: MESH:D001018
